# Superior colliculus, motor related, deep gray layer

Organism: Mus musculus (genes given as human orthologs)
Source: Harmonizome dataset Allen Brain Atlas Adult Mouse Brain Tissue Gene Expression Profiles
Set type: tissue
Association: gene-tissue associations by differential expression of gene across tissues
Measurement: gene expression by in situ hybridization

High expression (212):
MTHFS, CYSLTR2, SLFN12L, WDR73, PLAC8L1, NR2E1, MPL, SRPK3, RAMP1, TXNDC8, NETO2, CDKL1, VAMP4, PPIL4, PRSS41, TRAF4, VN1R4, PSD4, TSSK2, FCN1, ACTN2, POFUT1, SPMIP5, AMPD1, CALCRL,
SETX, GPRASP1, CCR10, MICB, RNASE12, PPP2R3A, ZNF726, ANGPT4, TMBIM4, TAS2R16, SETDB1, DSG4, PCDH18, RNASE1, MARCHF11, TMEM39A, ADRA2B, SLC5A12, OPLAH, BNC2, FFAR3, EIF4EBP2, LYPD6B, NEUROD4, SRL,
CACHD1, AQP2, DNAJC27, PUM1, NBAS, RNASE11, C8orf76, SLCO4C1, NAGLU, NPNT, ZMIZ2, ZNF593, SLX4IP, PPP3R2, NPAS1, PLSCR5, HPSE2, CDCA5, ACSF3, RIPOR3, ACTBL2, EPHB1, RASL12, PRPF4, HEPACAM2,
TMEM170A, NUP35, IFNA4, CDC7, LY6G6D, HELT, GABRR1, COL16A1, GKN2, C4orf46, PHLPP2, PCDHGA2, PKIB, ABCB4, TIPARP, DNAI2, MAB21L1, TINF2, EPHA10, ARID1B, UBQLN2, VSIG10L, PIGH, SLC12A5, TUBAL3,
BCL10, SNRPN, LRRC61, TTPA, CSTF2, OR1S1, DZIP3, DHX36, ABO, UBE2E1, ZNF692, EFHC1, TCERG1, H2AC15, ZFP37, PFKFB1, C1orf162, KRT81, CABCOCO1, TMEM185A, HGF, CA14, CDH24, SMCO1, IL33,
TRIM10, SPINK1, FXYD3, PCID2, PPA2, PPP1R27, IL7R, KHDRBS2, VWA5B2, EXOC1, WASHC4, AP1S2, RTKN2, CLDN7, NUP214, PCM1, C1orf146, PLCXD3, MECOM, FCRL1, PTRHD1, SEMA4D, PTCHD3, TMEM154, ARRB2,
OPALIN, NEK3, USP40, GSTCD, LYPD4, GRIP2, CD83, KAT8, MTMR2, TLCD2, LRRC3C, FYTTD1, OR4N5, NCR1, CXCL6, BRCC3, DNAJC4, RXRG, TMPRSS3, SPRR3, TYRP1, ODAM, OTX2, ASIC4, BTN2A2,
ZNF467, ZDHHC17, ARHGEF15, MEIS3, NDC80, C8orf82, DOP1B, DNAJB7, ZNF23, ANKK1, FAM227B, OTOS, NFKBIB, SMG6, GBP5, C1orf53, NOVA1, SEPTIN12, IGFALS, PTPMT1, GTPBP4, RRM1, SLC25A29, ZNF14, SYS1,
DSG3, VWC2, PIM3, ANKRD61, GFOD2, PITX2, ANO4, MASTL, SPAG5, SHROOM2, DPP4, EDEM3

Low expression (182):
ZNF362, RPA3, EPX, RCC1L, PIBF1, UGT2B17, SPACA1, ARHGAP25, MAML3, SRPX, ADAM11, RNF224, KCNV1, OR52J3, PRSS23, NTSR1, CISD3, GEMIN4, FBXO6, ADI1, DHRS9, PRRC1, TSPAN31, UCP2, TAS2R42,
BPIFC, DCXR, RPL7L1, LHX6, CAV2, CDH26, MARVELD3, SI, ZNF474, EARS2, TCEAL5, CRTC2, TMEM9B, CHCHD6, PKP2, FGF6, RAB3B, ADAMTS7, PDZK1IP1, CALML4, ZBTB44, FKTN, YIPF7, NUF2, YAP1,
BCL2L10, ZNF148, ARPC2, CNTD1, MMS22L, KRAS, CARM1, TAP2, UGT2B10, CLDN8, TOMM6, FGD2, RBMX, GP9, FRG1, ABHD2, GINS3, MTHFD1L, KRT7, COQ8B, ERMAP, PPFIA2, TM6SF1, GCAT, PWP1,
CIMAP1C, TSTD1, FEZF1, FNDC3B, ZNF672, RNF144B, BCL2L11, REEP6, MCEE, IL16, FBLN5, KRT28, BTN1A1, EGLN2, NUBPL, SLC16A10, STARD8, GCK, MYH4, OAS2, MCRS1, C1orf35, BAIAP2L1, NDST1, ZFP42,
GNMT, C10orf62, LCLAT1, MTR, ATF3, F2, HSF2, CSRNP2, ANTXRL, ERLIN2, IPMK, DIAPH3, ADAMTS8, ANKLE1, HOMER2, SORBS2, KLHL25, PGM2, BHLHA15, XKR7, SMYD4, CAMK1G, NIPSNAP3A, DNAJA4, ANGPT2,
PLA2G2C, HTR3B, BCL7C, GRHL1, TMEM237, ADAM21, GPHB5, GPR174, YBX1, FASLG, NUCB2, ACP2, NSMCE1, PROCR, MYO5B, TLR6, RCC1, BUB1, ZNF691, WDSUB1, EGF, TPP1, CFAP418, TRPC6, LRRC58,
NEU2, POLR3G, LRP5, GPN2, TADA2A, NCSTN, MYOZ1, C3orf38, RASL11B, AMACR, CLN3, UFSP1, KRT24, WDR25, SON, PROC, GNA14, THUMPD1, RRP36, ANXA7, NMB, ACADM, RAG1, RETREG1, NUAK1,
MOB1B, MET, OTOR, CHML, TOR1A, DHX40, NUFIP1
